Organism: Danio rerio
Source: Gene Ontology annotations
Aspect: molecular function
Evidence codes: IBA biological aspect of ancestor; IEA electronic annotation

Genes annotated directly (1):
- alg10 (ALG10 alpha-1,2-glucosyltransferase): enables, IEA; IBA

GO term: dolichyl pyrophosphate Glc2Man9GlcNAc2 alpha-1,2-glucosyltransferase activity
Catalysis of the addition of the third glucose residue to the lipid-linked oligosaccharide precursor for N-linked glycosylation; the transfer of glucose from dolichyl phosphate glucose (Dol-P-Glc) on to the lipid-linked oligosaccharide Glc(2)Man(9)GlcNAc(2)-PP-Dol.
Identifier: GO:0106073
Parent terms: is a dolichyl-phosphate-glucose-glycolipid alpha-glucosyltransferase activity
